Organism: Homo sapiens
Source: miEAA, GO Annotations indirect mature

microRNAs (160):
hsa-miR-5692b, hsa-miR-297, hsa-miR-495-3p, hsa-miR-34b-3p, hsa-miR-6745, hsa-miR-513c-3p, hsa-miR-6870-3p, hsa-miR-603, hsa-miR-429, hsa-miR-7-1-3p, hsa-miR-765, hsa-miR-942-3p, hsa-miR-4755-5p, hsa-miR-16-5p, hsa-miR-195-5p, hsa-miR-15b-5p, hsa-miR-20a-5p, hsa-miR-373-3p, hsa-miR-4735-5p, hsa-miR-424-5p, hsa-miR-328-5p, hsa-miR-126-3p, hsa-miR-125a-3p, hsa-miR-101-3p, hsa-miR-372-3p,
hsa-miR-6793-5p, hsa-miR-6759-5p, hsa-miR-1-5p, hsa-miR-4282, hsa-miR-7106-5p, hsa-miR-520h, hsa-miR-199a-3p, hsa-miR-101-5p, hsa-miR-181a-5p, hsa-miR-410-3p, hsa-miR-6825-5p, hsa-miR-6873-5p, hsa-miR-6816-5p, hsa-miR-598-5p, hsa-miR-150-5p, hsa-miR-205-3p, hsa-miR-369-3p, hsa-miR-568, hsa-miR-8485, hsa-miR-106b-5p, hsa-miR-3196, hsa-miR-519d-5p, hsa-miR-7-2-3p, hsa-miR-145-5p, hsa-miR-374b-3p,
hsa-miR-147a, hsa-miR-125a-5p, hsa-miR-4497, hsa-miR-140-5p, hsa-miR-361-5p, hsa-miR-423-3p, hsa-miR-6766-5p, hsa-miR-199a-5p, hsa-miR-4524b-5p, hsa-miR-5694, hsa-miR-646, hsa-miR-3941, hsa-miR-567, hsa-miR-93-5p, hsa-miR-3163, hsa-miR-20b-5p, hsa-miR-623, hsa-miR-497-5p, hsa-miR-5692c, hsa-miR-576-5p, hsa-miR-6885-5p, hsa-miR-296-5p, hsa-miR-17-5p, hsa-miR-5787, hsa-miR-374a-5p,
hsa-miR-3178, hsa-miR-503-5p, hsa-miR-205-5p, hsa-miR-320a-3p, hsa-miR-670-5p, hsa-miR-3646, hsa-miR-4779, hsa-miR-21-5p, hsa-miR-6748-5p, hsa-miR-3180, hsa-miR-211-5p, hsa-miR-6769a-5p, hsa-miR-4719, hsa-miR-3606-3p, hsa-miR-29c-3p, hsa-miR-3675-3p, hsa-miR-186-5p, hsa-miR-302d-3p, hsa-miR-5688, hsa-miR-299-3p, hsa-miR-504-5p, hsa-miR-1277-5p, hsa-miR-6756-5p, hsa-miR-3180-3p, hsa-miR-374b-5p,
hsa-miR-484, hsa-miR-513a-3p, hsa-miR-34a-5p, hsa-miR-15a-5p, hsa-miR-26b-5p, hsa-miR-200c-3p, hsa-miR-363-5p, hsa-miR-1252-3p, hsa-miR-4684-5p, hsa-miR-16-1-3p, hsa-miR-329-3p, hsa-miR-378a-3p, hsa-miR-107, hsa-miR-6889-5p, hsa-miR-1-3p, hsa-miR-203a-3p, hsa-miR-95-5p, hsa-miR-4524a-5p, hsa-miR-660-3p, hsa-miR-330-3p, hsa-miR-6838-5p, hsa-miR-6871-3p, hsa-miR-106a-5p, hsa-miR-6777-5p, hsa-miR-6769b-5p,
hsa-miR-29a-3p, hsa-miR-134-5p, hsa-miR-718, hsa-miR-29b-3p, hsa-miR-185-5p, hsa-miR-133a-3p, hsa-miR-5006-3p, hsa-miR-126-5p, hsa-miR-6771-3p, hsa-miR-4446-5p, hsa-miR-2277-5p, hsa-miR-4789-5p, hsa-miR-204-5p, hsa-miR-4263, hsa-miR-335-5p, hsa-miR-5682, hsa-miR-141-5p, hsa-miR-520g-3p, hsa-miR-3662, hsa-miR-6875-5p, hsa-miR-1293, hsa-miR-200b-3p, hsa-miR-9-5p, hsa-miR-4483, hsa-miR-362-3p,
hsa-miR-3924, hsa-miR-4749-5p, hsa-miR-4706, hsa-miR-383-5p, hsa-miR-5692a, hsa-miR-5193, hsa-miR-451b, hsa-miR-3126-5p, hsa-miR-3118, hsa-miR-206

microRNA set: eye photoreceptor cell development (GO:0042462)
